GO term: L-serine ammonia-lyase activity
Species: Sus scrofa
Database: Gene Ontology annotations
Description: Catalysis of the reaction: L-serine = pyruvate + NH4+.
Identifier: GO:0003941
Synonyms: L-serine deaminase activity; L-serine hydro-lyase (deaminating) activity
Parent terms: is a ammonia-lyase activity
Aspect: molecular function
Evidence codes: IBA biological aspect of ancestor; IEA electronic annotation

Genes annotated directly (3):
- SDS (serine dehydratase): enables, IEA
- SDSL (serine dehydratase like): enables, IEA; IBA
- SGSM2 (small G protein signaling modulator 2): enables, IEA; IBA
